Organism: Drosophila melanogaster
Source: Alliance of Genome Resources curated wild-type expression

Genes expressed here (1):
- eya (eyes absent): (spermatogenesis, in situ reporter) PMID:27546574; (adult stage, in situ reporter) PMID:27546574

Structure: spermatogonial cyst cell
A cyst cell that is a part of a spermatogonial cyst.
Identifier: FBbt:00059172
Parent terms: is a cyst cell of testis; part of spermatogonial cyst
